Set: Gemfibrozil
Species: Homo sapiens
Database: Harmonizome dataset CTD Gene-Chemical Interactions
Description: An aromatic ether that has formula C15H22O3. (Chemical Entities of Biological Interest Ontology, CHEBI_5296)
Link: http://ctdbase.org/detail.go?type=chem&acc=D015248
Set type: chemical
Association: gene-chemical associations by manual literature curation
Measurement: association by literature curation

Genes (39):
- ABCA1 (ATP binding cassette subfamily A member 1)
- ABCC4 (ATP binding cassette subfamily C member 4 (PEL blood group))
- AKR1B10 (aldo-keto reductase family 1 member B10)
- AKT1 (AKT serine/threonine kinase 1)
- APOA1 (apolipoprotein A1)
- APOB (apolipoprotein B)
- APOC2 (apolipoprotein C2)
- APOC3 (apolipoprotein C3)
- APOE (apolipoprotein E)
- CAT (catalase)
- CCL2 (C-C motif chemokine ligand 2)
- CCL5 (C-C motif chemokine ligand 5)
- CEBPB (CCAAT enhancer binding protein beta)
- CFTR (CF transmembrane conductance regulator)
- CXCL10 (C-X-C motif chemokine ligand 10)
- CYP2C8 (cytochrome P450 family 2 subfamily C member 8)
- CYP3A4 (cytochrome P450 family 3 subfamily A member 4)
- FADS1 (fatty acid desaturase 1)
- FADS2 (fatty acid desaturase 2)
- IFNG (interferon gamma)
- IL10 (interleukin 10)
- IL12B (interleukin 12B)
- IL1B (interleukin 1 beta)
- IL6 (interleukin 6)
- KLF4 (KLF transcription factor 4)
- LEP (leptin)
- LPL (lipoprotein lipase)
- NOS2 (nitric oxide synthase 2)
- NR1H3 (nuclear receptor subfamily 1 group H member 3)
- NR1I3 (nuclear receptor subfamily 1 group I member 3)
- PCNA (proliferating cell nuclear antigen)
- POR (cytochrome p450 oxidoreductase)
- PPARA (peroxisome proliferator activated receptor alpha)
- SCD (stearoyl-CoA desaturase)
- SERPINE1 (serpin family E member 1)
- SLCO1B1 (solute carrier organic anion transporter family member 1B1)
- SOCS3 (suppressor of cytokine signaling 3)
- TNF (tumor necrosis factor)
- VCAM1 (vascular cell adhesion molecule 1)
